renal epithelium cell line
Homo sapiens, Harmonizome dataset TISSUES Text-mining Tissue Protein Expression Evidence Scores

Set type: tissue
Association: protein-tissue associations from automated text-mining of biomedical literature
Measurement: association by text-mining

Genes (105):
ACAP2, SERP2, MXD3, PRNP, ANK2, RGR, PCM1, ACKR1, CRYGS, CCDC27, RBMS2, TRIM44, SON, TTK, RRAS2, PEX19, GP2, USF1, CYB5R3, RALGDS, CWC15, SH2D3C, DCTD, ST3GAL1, PMP2,
RAN, MT1A, UPRT, GYPC, HIC1, PTPRB, REV3L, ETV1, APOC3, EIF2S1, AKR1C2, PTPRN2, CSTA, ST3GAL4, AHR, CASP10, PRKDC, CA8, ANK3, S100A7, CRYGD, CALR, ST6GAL1, SAT1, CYP1A1,
MT2A, IFNA21, ANK1, SPAM1, KLK7, ENGASE, IFNA17, AP1M2, PIK3C2A, AP2M1, VCP, UBE3A, STAB2, UNG, PTPRZ1, ROCK1P1, EEF1A1P6, ARF6, LDB3, EIF4G1, ARHGEF1, NLE1, ZHX2, ROCK1, PLIN2,
TRAF3, DNASE1, ETV4, CPE, RALA, EEF1A1, CDSN, PFN4, CASP2, SIRPA, CEACAM1, AMD1, MTR, ODC1, FRY, MDK, RIGI, PFN2, ANG, PFN1, S100A8, IL15, NOX4, IFNB1, LGALS7,
PTGS1, NR3C2, DECR1, LPO, TP53
